# Developmental Disabilities (part 2 of 3)

Organism: Homo sapiens
Source: Rat Genome Database disease ontology annotations
Evidence codes: EXP inferred from experiment; IAGP association of genotype and phenotype; ISO sequence orthology

Disorders in which there is a delay in development based on that expected for a given age level or stage of development. These impairments or disabilities originate before age 18, may be expected to continue indefinitely, and constitute a substantial impairment. Biological and nonbiological factors are involved in these disorders. (From American Psychiatric Glossary, 6th ed)

Genes annotated directly, continued:
- GRIK2: IAGP from ClinVar PMID:25741868
- GRIN1 (glutamate ionotropic receptor NMDA type subunit 1): IAGP from ClinVar PMID:25741868
- GRIN2A: IAGP from ClinVar; IAGP from ClinVar PMID:21681106; IAGP from ClinVar PMID:25741868; 1 more
- GRIN2B: IAGP from ClinVar; IAGP from ClinVar PMID:25741868; IAGP from ClinVar PMID:25741871; 1 more
- GRIN2D: IAGP from ClinVar PMID:25741868
- GRIP1: IAGP from ClinVar PMID:21383172
- GRM7: IAGP from ClinVar PMID:25741868
- H1-4: IAGP from ClinVar; IAGP from ClinVar PMID:25741868
- H3-3A: IAGP from ClinVar; IAGP from ClinVar PMID:25741868
- H3-3B: IAGP from ClinVar; IAGP from ClinVar PMID:25741868; IAGP from ClinVar PMID:28492532
- H4C3: IAGP from ClinVar PMID:25741868
- HAAO: IAGP from ClinVar PMID:25741868
- HACE1: IAGP from ClinVar PMID:25741868
- HBB: IAGP from ClinVar PMID:11830454
- HCFC1: IAGP from ClinVar; IAGP from ClinVar PMID:17576681; IAGP from ClinVar PMID:28492532
- HCN2: IAGP from ClinVar PMID:25741868
- HDAC2: IAGP from ClinVar PMID:11302704
- HDAC8: IAGP from ClinVar PMID:20301283; IAGP from ClinVar PMID:25741868
- HECW2: IAGP from ClinVar; IAGP from ClinVar PMID:23545411; IAGP from ClinVar PMID:25741868
- HERC1: IAGP from ClinVar PMID:28492532
- HESX1: IAGP from ClinVar PMID:25741868
- HEXB: IAGP from ClinVar PMID:16199547; IAGP from ClinVar PMID:25741868
- HGD: IAGP from ClinVar PMID:10594001
- HIBCH: IAGP from ClinVar PMID:17160907
- HIKESHI: IAGP from ClinVar PMID:25741868
- HNMT: IAGP from ClinVar; IAGP from ClinVar PMID:25741868
- HNRNPK: IAGP from ClinVar PMID:25741868
- HNRNPR: IAGP from ClinVar PMID:16757948
- HNRNPU: IAGP from ClinVar PMID:22678713
- HPD: IAGP from ClinVar PMID:32581362
- HSD17B10: IAGP from ClinVar PMID:28492532
- HSPB9: EXP from CTD PMID:31546644
- HUWE1: IAGP from ClinVar; IAGP from ClinVar PMID:18252223; IAGP from ClinVar PMID:25741868; 1 more
- IARS2: IAGP from ClinVar; IAGP from ClinVar PMID:25741868
- IDS: IAGP from ClinVar PMID:11858372
- IDUA: IAGP from ClinVar PMID:12203999; IAGP from ClinVar PMID:25741868
- IFIH1: IAGP from ClinVar PMID:24686847; IAGP from ClinVar PMID:25741868
- IFT172: IAGP from ClinVar PMID:24140113; IAGP from ClinVar PMID:25741868
- IFT38: IAGP from ClinVar PMID:28492532; IAGP from ClinVar PMID:28679688
- IGF1R: IAGP from ClinVar; IAGP from ClinVar PMID:22309212
- IGHMBP2: IAGP from ClinVar PMID:25741868
- IL1RAPL1 (interleukin 1 receptor accessory protein like 1): IAGP from ClinVar; IAGP from ClinVar PMID:25741868
- IMPDH2: IAGP from ClinVar PMID:25741868
- INPP5K: IAGP from ClinVar PMID:25741868
- INTS6: IAGP from ClinVar PMID:25741868
- IQSEC2: IAGP from ClinVar; IAGP from ClinVar PMID:25741868; IAGP from ClinVar PMID:28492532
- IRF2BPL: IAGP from ClinVar; IAGP from ClinVar PMID:25741868
- ISCA2 (iron-sulfur cluster assembly 2): IAGP from ClinVar PMID:25539947
- ITPR1 (inositol 1,4,5-trisphosphate receptor type 1): IAGP from ClinVar PMID:10664581; IAGP from ClinVar PMID:12824425; IAGP from ClinVar PMID:25741868; 1 more
- ITSN1: IAGP from ClinVar PMID:25741868
- JAG1: IAGP from ClinVar PMID:16575836; IAGP from ClinVar PMID:25741868
- KANSL1: IAGP from ClinVar; IAGP from ClinVar PMID:20301783; IAGP from ClinVar PMID:22544363; 2 more
- KARS1: IAGP from ClinVar PMID:25741868
- KAT14: IAGP from ClinVar PMID:26539891
- KAT2A: IAGP from ClinVar PMID:25741868
- KAT6A: IAGP from ClinVar; IAGP from ClinVar PMID:17374998; IAGP from ClinVar PMID:25741868
- KAT6B: IAGP from ClinVar PMID:22077973; IAGP from ClinVar PMID:25741868; IAGP from ClinVar PMID:36937954
- KCNA1: IAGP from ClinVar; IAGP from ClinVar PMID:20301785; IAGP from ClinVar PMID:23349320
- KCNA2: IAGP from ClinVar PMID:25741868
- KCNA3: IAGP from ClinVar PMID:25741868
- KCNB1: IAGP from ClinVar PMID:1881453
- KCNB2: IAGP from ClinVar PMID:25741868
- KCNC1: IAGP from ClinVar PMID:25741868
- KCND1 (potassium voltage-gated channel subfamily D member 1): IAGP from ClinVar PMID:25741868
- KCNH1: IAGP from ClinVar PMID:25741868
- KCNJ1: IAGP from ClinVar PMID:10611379; IAGP from ClinVar PMID:11318951
- KCNMA1 (potassium calcium-activated channel subfamily M alpha 1): IAGP from ClinVar PMID:25741868; IAGP from ClinVar PMID:28492532
- KCNQ2: EXP from CTD PMID:20805988; IAGP from ClinVar PMID:12742592; IAGP from ClinVar PMID:16916607; 4 more
- KCNQ3: IAGP from ClinVar PMID:16883520; IAGP from ClinVar PMID:28492532
- KCNQ5 (potassium voltage-gated channel subfamily Q member 5): IAGP from ClinVar PMID:25741868; IAGP from ClinVar PMID:28492532
- KCNT1: EXP from CTD PMID:23086397; IAGP from ClinVar PMID:25741868; IAGP from ClinVar PMID:28492532
- KCNV2: IAGP from ClinVar PMID:17896311
- KCTD7: IAGP from ClinVar PMID:25741868
- KDM1A: IAGP from ClinVar; IAGP from ClinVar PMID:25741868
- KDM2B: IAGP from ClinVar PMID:25741868
- KDM3B: IAGP from ClinVar PMID:25741868
- KDM4B: IAGP from ClinVar PMID:25741868; IAGP from ClinVar PMID:33232677
- KDM5A: IAGP from ClinVar PMID:25741868
- KDM5B: IAGP from ClinVar; IAGP from ClinVar PMID:25741868
- KDM5C: IAGP from ClinVar; IAGP from ClinVar PMID:15586325; IAGP from ClinVar PMID:25666439; 1 more
- KDM6A: IAGP from ClinVar PMID:23076834; IAGP from ClinVar PMID:25741868
- KDM6B: IAGP from ClinVar PMID:25741868
- KIAA0586: IAGP from ClinVar PMID:25741868
- KIDINS220: IAGP from ClinVar PMID:25741868
- KIF11 (kinesin family member 11): IAGP from ClinVar; IAGP from ClinVar PMID:25741868
- KIF14: IAGP from ClinVar PMID:25741868
- KIF1A: EXP from CTD PMID:30559488; IAGP from ClinVar PMID:25209998; IAGP from ClinVar PMID:25265257; 1 more
- KIF2A: IAGP from ClinVar PMID:25741868
- KIF5B: IAGP from ClinVar PMID:25741868
- KIF7: IAGP from ClinVar PMID:16199547; IAGP from ClinVar PMID:19666503; IAGP from ClinVar PMID:25741868
- KIRREL3 (kirre like nephrin family adhesion molecule 3): IAGP from ClinVar PMID:25741868
- KLHL20: IAGP from ClinVar PMID:25741868
- KLHL7: IAGP from ClinVar PMID:21828050; IAGP from ClinVar PMID:25741868
- KMT2A: IAGP from ClinVar; IAGP from ClinVar PMID:22795537; IAGP from ClinVar PMID:25741868; 1 more
- KMT2B: IAGP from ClinVar; IAGP from ClinVar PMID:25741868; IAGP from ClinVar PMID:27839873; 1 more
- KMT2C: IAGP from ClinVar; IAGP from ClinVar PMID:22726846; IAGP from ClinVar PMID:22832583; 1 more
- KMT2D: IAGP from ClinVar; IAGP from ClinVar PMID:21280141; IAGP from ClinVar PMID:22126750; 2 more
- KMT2E: IAGP from ClinVar; IAGP from ClinVar PMID:25741868
- KMT5B: IAGP from ClinVar; IAGP from ClinVar PMID:25741868
- KNL1: IAGP from ClinVar PMID:18414213
- KPNA7: IAGP from ClinVar PMID:25741868
- KPTN: IAGP from ClinVar PMID:24239382
- KRAS: IAGP from ClinVar PMID:16474405; IAGP from ClinVar PMID:25741868
- KRIT1: IAGP from ClinVar PMID:25741868
- KYNU: IAGP from ClinVar PMID:25741868
- L1CAM: IAGP from ClinVar PMID:10797421; IAGP from ClinVar PMID:25741868
- LAMA1: IAGP from ClinVar PMID:16199547; IAGP from ClinVar PMID:25741868; IAGP from ClinVar PMID:28492532
- LAMA2: IAGP from ClinVar PMID:25741868; IAGP from ClinVar PMID:28492532
- LAMB1: IAGP from ClinVar; IAGP from ClinVar PMID:25741868
- LEO1: IAGP from ClinVar PMID:25741868
- LETM1 (leucine zipper and EF-hand containing transmembrane protein 1): IAGP from ClinVar; IAGP from ClinVar PMID:25741868
- LIFR: IAGP from ClinVar PMID:30311386
- LINS1: IAGP from ClinVar; IAGP from ClinVar PMID:25741868
- LMBRD2: IAGP from ClinVar PMID:25741868
- LMNA: IAGP from ClinVar PMID:10080180
- LMX1B: IAGP from ClinVar PMID:25741868
- LONP1: IAGP from ClinVar PMID:25741868
- LOXHD1: IAGP from ClinVar PMID:24033266
- LRIG2: IAGP from ClinVar PMID:25741906
- LRP1: IAGP from ClinVar PMID:25741868
- LRP2: EXP from CTD PMID:17632512; IAGP from ClinVar PMID:25158045; IAGP from ClinVar PMID:25741868
- LRP4: IAGP from ClinVar PMID:25741868
- LRRC7: IAGP from ClinVar PMID:39256359
- LRRC8A: IAGP from ClinVar PMID:25741868
- LTBP4: IAGP from ClinVar PMID:19836010; IAGP from ClinVar PMID:25741868
- LZTR1: IAGP from ClinVar PMID:24362817; IAGP from ClinVar PMID:25741868
- MACF1: IAGP from ClinVar; IAGP from ClinVar PMID:25741868
- MAGEL2: IAGP from ClinVar; IAGP from ClinVar PMID:25473036; IAGP from ClinVar PMID:25741868; 2 more
- MAN1B1: IAGP from ClinVar PMID:24566669
- MAN2B1: IAGP from ClinVar PMID:15035660; IAGP from ClinVar PMID:16199547
- MAP1B (microtubule associated protein 1B): IAGP from ClinVar PMID:25741868
- MAP2K1: IAGP from ClinVar PMID:17366577; IAGP from ClinVar PMID:25741868
- MAP2K2: IAGP from ClinVar PMID:17366577
- MAP3K7 (mitogen-activated protein kinase kinase kinase 7): IAGP from ClinVar PMID:25741868
- MAPK3: EXP from CTD PMID:30559488
- MAPK8IP3: IAGP from ClinVar; IAGP from ClinVar PMID:25741868
- MARVELD2: IAGP from ClinVar PMID:25741868
- MAST1: IAGP from ClinVar PMID:25741868
- MAST3: IAGP from ClinVar PMID:25741868
- MAU2: IAGP from ClinVar PMID:25741868
- MBOAT7: IAGP from ClinVar; IAGP from ClinVar PMID:25741868
- MBTPS2: IAGP from ClinVar PMID:25741868
- MC4R: IAGP from ClinVar PMID:10199800
- MCOLN1: IAGP from ClinVar PMID:11030752
- MCUB: IAGP from ClinVar PMID:25741868
- MECP2: EXP from CTD PMID:19559301; IAGP from ClinVar PMID:10508514; IAGP from ClinVar PMID:10577905; 8 more
- MECR: IAGP from ClinVar PMID:17576681; IAGP from ClinVar PMID:25741868
- MED12: IAGP from ClinVar; IAGP from ClinVar PMID:25741868; IAGP from ClinVar PMID:28492532
- MED12L: IAGP from ClinVar PMID:25741868
- MED13: IAGP from ClinVar PMID:25741868
- MED13L: IAGP from ClinVar; IAGP from ClinVar PMID:25712080; IAGP from ClinVar PMID:25741868
- MED27: IAGP from ClinVar PMID:25741868
- MEGF10: IAGP from ClinVar PMID:25741868
- MEGF8: IAGP from ClinVar PMID:25741868
- MEIS2: IAGP from ClinVar PMID:25741868
- METTL23: IAGP from ClinVar; IAGP from ClinVar PMID:25741868
- MIB1: IAGP from ClinVar PMID:25741868
- MID1: IAGP from ClinVar PMID:28492532
- MIPEP: IAGP from ClinVar PMID:24033266; IAGP from ClinVar PMID:25741868; IAGP from ClinVar PMID:27799064
- MITF: IAGP from ClinVar PMID:25741868
- MKS1: IAGP from ClinVar PMID:16415886; IAGP from ClinVar PMID:24886560
- MLC1: IAGP from ClinVar PMID:25741868
- MMACHC: IAGP from ClinVar PMID:16311595; IAGP from ClinVar PMID:19370762; IAGP from ClinVar PMID:25741868
- MMP2: IAGP from ClinVar PMID:25741868
- MMP20: IAGP from ClinVar PMID:15744043
- MOCS1 (molybdenum cofactor synthesis 1): IAGP from ClinVar PMID:25741868
- MORC2: IAGP from ClinVar PMID:25741868
- MPC1: IAGP from ClinVar PMID:25741868
- MPZL2: IAGP from ClinVar PMID:25741868
- MRTFB: IAGP from ClinVar PMID:25741868
- MSH2: IAGP from ClinVar PMID:25186627
- MSH6: IAGP from ClinVar PMID:15483016
- MSL3 (MSL complex subunit 3): EXP from CTD PMID:30224647; IAGP from ClinVar PMID:25741868
- MSTO1: IAGP from ClinVar; IAGP from ClinVar PMID:25741868
- MT-ATP6: IAGP from ClinVar PMID:25741868
- MT-CO3: IAGP from ClinVar PMID:28027978
- MT-ND2: IAGP from ClinVar PMID:28027978
- MT-ND5: IAGP from ClinVar PMID:28027978
- MT-TE: IAGP from ClinVar PMID:28027978
- MT-TV: IAGP from ClinVar PMID:28027978
- MTFMT: IAGP from ClinVar PMID:21907147; IAGP from ClinVar PMID:22499348
- MTHFR: IAGP from ClinVar PMID:25741868; IAGP from ClinVar PMID:28492532
- MTO1: IAGP from ClinVar PMID:22608499
- MTOR: IAGP from ClinVar; IAGP from ClinVar PMID:23636326; IAGP from ClinVar PMID:28492532
- MTR: IAGP from ClinVar PMID:25741868
- MTTP: IAGP from ClinVar PMID:25741868
- MVK: IAGP from ClinVar PMID:10369261; IAGP from ClinVar PMID:11313769; IAGP from ClinVar PMID:25741868
- MYCBP2: IAGP from ClinVar PMID:25741868
- MYCN (MYCN proto-oncogene, bHLH transcription factor): IAGP from ClinVar; IAGP from ClinVar PMID:25741868
- MYH14: IAGP from ClinVar PMID:25741868
- MYH3: IAGP from ClinVar PMID:16642020
- MYH7: IAGP from ClinVar; IAGP from ClinVar PMID:10862102; IAGP from ClinVar PMID:25741868
- MYO15A: IAGP from ClinVar; IAGP from ClinVar PMID:24033266
- MYO5A: IAGP from ClinVar; IAGP from ClinVar PMID:25741868
- MYO7A: IAGP from ClinVar PMID:16470552; IAGP from ClinVar PMID:18181211; IAGP from ClinVar PMID:25741868
- MYT1L: IAGP from ClinVar; IAGP from ClinVar PMID:25741868
- NAA10: IAGP from ClinVar PMID:25741868
- NAA15: IAGP from ClinVar; IAGP from ClinVar PMID:25741868
- NALCN: IAGP from ClinVar PMID:25683120; IAGP from ClinVar PMID:25741868; IAGP from ClinVar PMID:30167850
- NANS: EXP from CTD PMID:27213289
- NARS1 (asparaginyl-tRNA synthetase 1): IAGP from ClinVar; IAGP from ClinVar PMID:25741868
- NARS2: IAGP from ClinVar; IAGP from ClinVar PMID:25741868; IAGP from ClinVar PMID:25807530; 1 more
- NAV2: IAGP from ClinVar PMID:25741868
- NAXD: IAGP from ClinVar PMID:25741868
- NBAS: IAGP from ClinVar PMID:25741868
- NBEA: IAGP from ClinVar PMID:25741868
- NBN: IAGP from ClinVar PMID:25741868
- NCAM2: IAGP from ClinVar PMID:25741868
- NCKAP1: IAGP from ClinVar; IAGP from ClinVar PMID:25741875
- NDP: IAGP from ClinVar PMID:21681106
- NDST1: IAGP from ClinVar PMID:25125150; IAGP from ClinVar PMID:25741868
- NDUFA10 (NADH:ubiquinone oxidoreductase subunit A10): IAGP from ClinVar PMID:25741868
- NDUFAF8: IAGP from ClinVar PMID:25741868
- NDUFV1: IAGP from ClinVar PMID:23631824; IAGP from ClinVar PMID:25741868
- NEB: IAGP from ClinVar PMID:25741868
- NECAP1: IAGP from ClinVar PMID:25741868
- NEDD4L: IAGP from ClinVar PMID:25741868
- NEUROG3: IAGP from ClinVar PMID:25741868
- NEXMIF: IAGP from ClinVar; IAGP from ClinVar PMID:23615299; IAGP from ClinVar PMID:25741868
- NF1: IAGP from ClinVar PMID:10336779; IAGP from ClinVar PMID:10677298; IAGP from ClinVar PMID:10712197; 2 more
- NFIA: IAGP from ClinVar PMID:25741868
- NFIB: IAGP from ClinVar; IAGP from ClinVar PMID:25741868
- NFIX: IAGP from ClinVar PMID:25741868; IAGP from ClinVar PMID:29897170
- NGLY1: IAGP from ClinVar PMID:16199547; IAGP from ClinVar PMID:24651605; IAGP from ClinVar PMID:25741868; 2 more
- NHEJ1 (non-homologous end joining factor 1): IAGP from ClinVar PMID:25741868
- NHLRC1: IAGP from ClinVar PMID:12958597
- NIPBL: IAGP from ClinVar PMID:15146185; IAGP from ClinVar PMID:15146186; IAGP from ClinVar PMID:15318302; 2 more
- NMNAT1: IAGP from ClinVar PMID:20301475; IAGP from ClinVar PMID:25741868
- NOG: IAGP from ClinVar PMID:16532400
- NONO: IAGP from ClinVar PMID:25741868; IAGP PMID:36653413
- NOTCH2: IAGP from ClinVar PMID:25741868
- NOTCH3: IAGP from ClinVar PMID:25394726
- NPC1: IAGP from ClinVar PMID:10521290; IAGP from ClinVar PMID:11349231
- NPHP1: IAGP from ClinVar PMID:16199547
- NRXN1: IAGP from ClinVar PMID:25741868
- NRXN2: IAGP from ClinVar PMID:21424692
- NSD1: IAGP from ClinVar; IAGP from ClinVar PMID:12464997; IAGP from ClinVar PMID:15452385; 1 more
- NSD2: IAGP from ClinVar; IAGP from ClinVar PMID:23823660; IAGP from ClinVar PMID:25741868
- NSUN2: IAGP from ClinVar; IAGP from ClinVar PMID:17576681
- NTRK1: IAGP from ClinVar PMID:10982191; IAGP from ClinVar PMID:25741868
- NTRK2: EXP from CTD PMID:15494731; IAGP from ClinVar PMID:25741868
- NUP107: IAGP from ClinVar PMID:25558065
- NUP214: IAGP from ClinVar PMID:25741868
- NUS1: IAGP from ClinVar; IAGP from ClinVar PMID:25741868
- OCA2: IAGP from ClinVar PMID:12713581
- OCLN: IAGP from ClinVar PMID:25741868
- OCRL: IAGP from ClinVar PMID:19390221; IAGP from ClinVar PMID:21031565
- ODAD2: IAGP from ClinVar PMID:25741868
- ODAD3: IAGP from ClinVar PMID:25192045
- OFD1: IAGP from ClinVar PMID:25741868
- OGDHL: IAGP from ClinVar PMID:25741868
- OGT: IAGP from ClinVar; IAGP from ClinVar PMID:12724313; IAGP from ClinVar PMID:25741868
- OPA1: IAGP from ClinVar PMID:17722006; IAGP from ClinVar PMID:25741868
- OPHN1: IAGP from ClinVar; IAGP from ClinVar PMID:25741868
- OSGEP: IAGP from ClinVar PMID:25741868
- OTC: IAGP from ClinVar PMID:25741868
- OTOG: IAGP from ClinVar PMID:10655058; IAGP from ClinVar PMID:24033266
- P2RX2: IAGP from ClinVar PMID:25741868
- P3H2: IAGP from ClinVar PMID:24172257
- PACS1: IAGP from ClinVar; IAGP from ClinVar PMID:25741868
- PACS2: IAGP from ClinVar PMID:25741868
- PAFAH1B1: IAGP from ClinVar; IAGP from ClinVar PMID:10441340; IAGP from ClinVar PMID:11115846; 2 more
- PAH: IAGP from ClinVar PMID:11486900
- PAK1: IAGP from ClinVar PMID:25741868
- PAK3: IAGP from ClinVar; IAGP from ClinVar PMID:25741868
- PANK2 (pantothenate kinase 2): IAGP from ClinVar; IAGP from ClinVar PMID:11479594
- PARN: IAGP from ClinVar PMID:25741868
- PARP10: IAGP from ClinVar PMID:25741868
- PAX6: IAGP from ClinVar PMID:12634864
- PAX8: IAGP from ClinVar PMID:25741868
- PC: IAGP from ClinVar PMID:25741903
- PCCB: IAGP from ClinVar PMID:25741868
- PCDH19: IAGP from ClinVar; IAGP from ClinVar PMID:21053371
- PCGF2: IAGP from ClinVar PMID:25533962
- PDCD10: IAGP from ClinVar PMID:24689081
- PDE11A: IAGP from ClinVar PMID:16767104
- PDGFRB: IAGP from ClinVar PMID:25741868; IAGP from ClinVar PMID:28492532
- PDHA1: IAGP from ClinVar PMID:10679936; IAGP from ClinVar PMID:20958858; IAGP from ClinVar PMID:23021068; 1 more
- PEPD (peptidase D): IAGP from ClinVar PMID:28492532
- PEX1 (peroxisomal biogenesis factor 1): IAGP from ClinVar PMID:25741868
- PEX10: IAGP from ClinVar PMID:25741868
- PEX6: IAGP from ClinVar PMID:15542397; IAGP from ClinVar PMID:25741868; IAGP from ClinVar PMID:28492532
- PEX7: IAGP from ClinVar PMID:25741868
- PGAP1: IAGP from ClinVar PMID:25741868
- PGAP2: IAGP from ClinVar PMID:25741868
- PGAP3: IAGP from ClinVar PMID:17576681; IAGP from ClinVar PMID:25741868
- PHACTR1: IAGP from ClinVar PMID:25741868
- PHF21A: IAGP from ClinVar; IAGP from ClinVar PMID:25741868
- PHIP: IAGP from ClinVar; IAGP from ClinVar PMID:25741868
- PIEZO2: IAGP from ClinVar PMID:24726473; IAGP from ClinVar PMID:25741868; IAGP from ClinVar PMID:27653382
- PIGB: IAGP from ClinVar PMID:25741868
- PIGK: IAGP from ClinVar PMID:25741868
- PIGN: IAGP from ClinVar PMID:16199547; IAGP from ClinVar PMID:24253414; IAGP from ClinVar PMID:25741868
- PIGO: IAGP from ClinVar PMID:22683086; IAGP from ClinVar PMID:25741868
- PIGT (phosphatidylinositol glycan anchor biosynthesis class T): IAGP from ClinVar PMID:24906948; IAGP from ClinVar PMID:25741868
- PIK3CA: IAGP from ClinVar; IAGP from ClinVar PMID:15016963; IAGP from ClinVar PMID:16822308; 3 more
- PIK3CD: IAGP from ClinVar PMID:25741868
- PITX2 (paired like homeodomain 2): IAGP from ClinVar PMID:28492532
- PKD1: IAGP from ClinVar; IAGP from ClinVar PMID:11967008; IAGP from ClinVar PMID:25741868
- PKHD1: IAGP from ClinVar PMID:25741868
- PKP2: IAGP from ClinVar PMID:17010805
- PLA2G6: IAGP from ClinVar PMID:18414213; IAGP from ClinVar PMID:19138334; IAGP from ClinVar PMID:25741868; 2 more
- PLAA: IAGP from ClinVar PMID:16199547
- PLCB4: IAGP from ClinVar PMID:25741868
- PLEKHG5: IAGP from ClinVar PMID:25741868
- PLXNA1: IAGP from ClinVar PMID:25741868
- PMM1: IAGP from ClinVar PMID:9070917
- PMM2: IAGP from ClinVar PMID:10527672; IAGP from ClinVar PMID:10571956; IAGP from ClinVar PMID:25741868
- PMP22: EXP from CTD PMID:17275665; IAGP from ClinVar PMID:10399754
- PNKP: EXP from CTD PMID:20118933; IAGP from ClinVar
- PNPLA1: IAGP from ClinVar PMID:25741868
- PNPLA6: IAGP from ClinVar PMID:25033069
- PNPO (pyridoxamine 5'-phosphate oxidase): IAGP from ClinVar PMID:15772097; IAGP from ClinVar PMID:28492532
- PNPT1: IAGP from ClinVar PMID:25741868
- POC1A: IAGP from ClinVar PMID:25741868
- POGZ: IAGP from ClinVar PMID:21518873; IAGP from ClinVar PMID:22542183; IAGP from ClinVar PMID:25741868
- POLG: IAGP from ClinVar PMID:11555352; IAGP from ClinVar PMID:12210792; IAGP from ClinVar PMID:15477547; 2 more
- POLR2A: IAGP from ClinVar PMID:25741868
- POLR3A: IAGP from ClinVar PMID:25339210; IAGP from ClinVar PMID:25741868
- POLR3B (RNA polymerase III subunit B): IAGP from ClinVar; IAGP from ClinVar PMID:22036172; IAGP from ClinVar PMID:25339210; 1 more
- POLR3H: IAGP from ClinVar PMID:25741868
- POMT1: IAGP from ClinVar PMID:23894383; IAGP from ClinVar PMID:25741868
- PORCN (porcupine O-acyltransferase): IAGP from ClinVar PMID:25741874
- POU3F2: IAGP from ClinVar; IAGP from ClinVar PMID:25741868
- POU3F3: IAGP from ClinVar; IAGP from ClinVar PMID:25741868
- PPFIA3: IAGP from ClinVar; IAGP from ClinVar PMID:25741868
- PPM1D: IAGP from ClinVar PMID:25741868
- PPP1CB: IAGP from ClinVar PMID:25741868
- PPP2R1A: IAGP from ClinVar PMID:25741868
- PPP2R5C (protein phosphatase 2 regulatory subunit B'gamma): IAGP from ClinVar; IAGP from ClinVar PMID:25741868
- PPP2R5D (protein phosphatase 2 regulatory subunit B'delta): IAGP from ClinVar PMID:19344873; IAGP from ClinVar PMID:25533962
- PPP3CA: IAGP from ClinVar PMID:25741868
- PPP5C: IAGP from ClinVar PMID:35361529
- PPT1: IAGP from ClinVar PMID:10191107; IAGP from ClinVar PMID:10191109; IAGP from ClinVar PMID:25741868
- PRDM12 (PR/SET domain 12): IAGP from ClinVar PMID:25741868
- PRKACB: IAGP from ClinVar PMID:25741868
- PRKAR1A: IAGP from ClinVar PMID:21651393
- PRMT7: IAGP from ClinVar; IAGP from ClinVar PMID:25741868
- PRMT9: IAGP from ClinVar PMID:25741868
- PRPS1: IAGP from ClinVar; IAGP PMID:8253776
- PRR12: IAGP from ClinVar; IAGP from ClinVar PMID:25741868
- PRSS12: IAGP from ClinVar PMID:25741868
- PTCH1: IAGP from ClinVar PMID:25637381
- PTEN: EXP from CTD PMID:18759867; IAGP from ClinVar PMID:10866302; IAGP from ClinVar PMID:17526800; 3 more
- PTPN11: IAGP from ClinVar PMID:11704759; IAGP from ClinVar PMID:11992261; IAGP from ClinVar PMID:15520399; 4 more
- PTPN23: IAGP from ClinVar; IAGP from ClinVar PMID:25741868; IAGP from ClinVar PMID:28492532
- PTPRC (protein tyrosine phosphatase receptor type C): IAGP from ClinVar PMID:28492532
- PUF60: IAGP from ClinVar; IAGP from ClinVar PMID:18059478; IAGP from ClinVar PMID:25741868; 1 more
- PURA: IAGP from ClinVar; IAGP from ClinVar PMID:25439098; IAGP from ClinVar PMID:25741868; 1 more
- PUS7: IAGP from ClinVar PMID:25741868

Identifier: DOID:9008086
Synonyms: Child Development Deviation; Child Development Deviations; Child Development Disorder; Child Development Disorders; Child Development Disorders, Specific; Developmental Delay
Parent terms: is a Neurodevelopmental Disorders
Child terms with annotated genes: AGAT deficiency (1); Ogden syndrome (1); succinic semialdehyde dehydrogenase deficiency (1); 3MC syndrome 3 (3); periventricular nodular heterotopia 7 (1); Arboleda-Tham syndrome (3); cerebellar hypoplasia (80); brachycephaly, trichomegaly, and developmental delay (1); developmental delay, hypotonia, and impaired language (1); early-onset epilepsy 2 (1); Zaki syndrome (1); diphthamide deficiency syndrome (4); cerebellar atrophy, developmental delay, and seizures (1); cerebellar atrophy with seizures and variable developmental delay (2); immunodeficiency, developmental delay, and hypohomocysteinemia (1); ICHAD syndrome (1); sideroblastic anemia with B-cell immunodeficiency, periodic fevers, and developmental delay (1); microcephaly, seizures, and developmental delay (2); Bainbridge-Ropers syndrome (1); cerebellofaciodental syndrome (1); AMED syndrome (1); congenital limbs-face contractures-hypotonia-developmental delay syndrome (2); osteosclerotic metaphyseal dysplasia (1); DeSanto-Shinawi syndrome (1); hypotonia, ataxia, and delayed development syndrome (1); complex cortical dysplasia with other brain malformations 15 (1); Siddiqi syndrome (1); Pierpont syndrome (1); hypermethioninemia due to adenosine kinase deficiency (1); Oliver-McFarlane syndrome (1); Cohen syndrome (2); Frank-Ter Haar syndrome (1); Bosch-Boonstra-Schaaf optic atrophy syndrome (1); congenital heart defects, dysmorphic facial features, and intellectual developmental disorder (1); spondylometaphyseal dysplasia Megarbane-Dagher-Melike type (1); KINSSHIP syndrome (1); DEVELOPMENTAL DELAY WITH DYSMORPHIC FACIES AND DENTAL ANOMALIES (1); DEVELOPMENTAL DELAY, IMPAIRED SPEECH, AND BEHAVIORAL ABNORMALITIES (2); Cleft Palate, Proliferative Retinopathy, and Developmental Delay (1); Nizon-Isidor Syndrome (1); Roifman-Chitayat Syndrome (2); DEVELOPMENTAL DELAY, INTELLECTUAL DISABILITY, OBESITY, AND DYSMORPHIC FEATURES (2); Turnpenny-Fry Syndrome (1); DEVELOPMENTAL DELAY, IMPAIRED GROWTH, DYSMORPHIC FACIES, AND AXONAL NEUROPATHY (2); Arthrogryposis, Cleft Palate, Craniosynostosis, and Impaired Intellectual Development (1); Osteoporosis, Childhood- or Juvenile-Onset, with Developmental Delay (1); TRIOKINASE AND FMN CYCLASE DEFICIENCY SYNDROME (1); Rajab Interstitial Lung Disease with Brain Calcifications (3); Pseudo-TORCH Syndrome (3); Developmental Delay with Hypotonia, Myopathy, and Brain Abnormalities (1); Lamb-Shaffer Syndrome (1); Microcephaly, Cataracts, Impaired Intellectual Development, and Dystonia with Abnormal Striatum (1); Growth Retardation, Developmental Delay, Coarse Facies, and Early Death (1); LEUKOENCEPHALOPATHY, DEVELOPMENTAL DELAY, AND EPISODIC NEUROLOGIC REGRESSION SYNDROME (1); Li-Campeau Syndrome (1); Glycosylphosphatidylinositol Biosynthesis Defect 25 (1); KOHLSCHUTTER-TONZ SYNDROME-LIKE (1); CEREBELLAR DYSFUNCTION, IMPAIRED INTELLECTUAL DEVELOPMENT, AND HYPOGONADOTROPIC HYPOGONADISM (1); Faundes-Banka Syndrome (1); DEVELOPMENTAL DELAY, HYPOTONIA, MUSCULOSKELETAL DEFECTS, AND BEHAVIORAL ABNORMALITIES (1)
